# BREAST CANCER (SURVIVAL)

Organism: Homo sapiens
Source: Enrichr library GWAS Catalog 2025
Set type: genes mapped to variants associated with a trait
Resource: https://www.ebi.ac.uk/gwas

Genes (22):
ACRV1, ARRDC3, CCDC15, CHEK1, ECHDC3, FEZ1, FOXF1, HEPACAM, HEPN1, HYLS1, KCNH7, PATE1, PATE2, PATE3, PATE4, PKNOX2, PROSER2, RAD51B, ROBO4, SLC37A2, STT3A, TMEM218
